Organism: Homo sapiens
Source: Harmonizome dataset TargetScan Predicted Conserved microRNA Targets
Set type: microRNA
Association: target gene-microRNA associations predicted using conserved miRNA seed sequences
Measurement: association by computational motif search

Genes (209):
FMO4, CTSE, STEAP2, PPARD, SENP5, AFP, ACTBL2, MARCHF5, BCL11B, FAM8A1, DICER1, GLI2, SPTBN1, MED17, DENND1B, PCYOX1, PIP4K2B, REPS2, KRT40, GCM2, MGA, KDM2A, KCNA4, RDH10, HS3ST4,
PRR23C, LYZ, SLC2A4RG, IQCJ, CCNT2, QTMAN, CTNS, TC2N, SUN2, PSMA5, SLITRK2, OTUD3, ARAF, CNTN3, LIMCH1, CELSR2, PRR11, COPS2, OLFM4, CAPRIN1, OLA1, LMO3, FRAT1, ABCC4, CHSY1,
STC2, TOPBP1, GALNT2, UNC5D, CPEB2, KITLG, ARHGEF33, ARID1B, EDIL3, NOL4L, PKIA, JMY, CUL4B, ATOH8, SLC9A6, CNGB3, ERAP1, EIF4B, MUC21, FRAS1, PPP3R1, FBXL17, FBXO28, HNRNPU, C1orf52,
SEMA6A, PDE4A, CYSLTR2, MINAR1, DCAF7, PIK3AP1, CSNK2A1, TNFSF12-TNFSF13, TNFSF13, SORL1, ITPK1, MAPK14, SGMS1, ANKRD44, MEGF9, PAK6, PALM2AKAP2, HNRNPC, NR3C1, SAP130, PCDH10, STAU1, TCF20, UBE2G1, MPL,
NSD2, WWC1, A4GNT, TBC1D4, NEGR1, CLSTN2, ZMAT1, FBN1, IKZF3, HELZ, CYFIP2, LRRCC1, HPSE2, APH1A, STXBP4, DAAM2, BACE1, ARHGEF4, ADAMTS9, CBX1, ELMOD2, TM9SF3, NALF2, ITCH, AK2,
CD248, EPB41L4B, STAT2, CTTNBP2NL, STAG2, ENY2, DYNLL2, THSD7A, SLC16A14, MAP3K2, CEACAM1, SYT11, MMP16, SORBS1, CDK6, FAM222A, CNNM1, CHD7, ANKRD33B, ST3GAL3, GALNT16, TGM2, ELP1, CLDN11, LRP4,
DAB2IP, TRPM7, CLLU1, MXD1, TSPOAP1, TENM4, ANKRD13C, BSN, CLEC5A, AMER1, GNL1, PRR3, GRIN2D, C2orf68, ZNRF2, OTULINL, MSI1, POU2F2, KIAA1755, DPY19L3, ANTXR2, GPX6, IL6R, FURIN, IQSEC1,
GPX8, C18orf54, FZD4, SCAMP5, RASAL2, RPRD2, TNRC6B, RBM33, CHRM1, RIMS4, ANKRD52, SMO, PTPN14, FOXO3, DYRK1A, RTN4R, DOK6, TFRC, L2HGDH, CREB5, GATC, KCNN3, AAK1, RAB6B, RAPH1,
DDAH1, IGFBP5, UTP25, LPP, GRM6, MAP3K3, TBC1D15, EIF4EBP2, RIMBP2

Gene set: hsa-miR-1270
microRNA 1270. microRNAs (miRNAs) are short (20-24 nt) non-coding RNAs that are involved in post-transcriptional regulation of gene expression in multicellular organisms by affecting both the stability and translation of mRNAs. miRNAs are transcribed by RNA polymerase II as part of capped and polyadenylated primary transcripts (pri-miRNAs) that can be either protein-coding or non-coding. The primary transcript is cleaved by the Drosha ribonuclease III enzyme to produce an approximately 70-nt stem-loop precursor miRNA (pre-miRNA), which is further cleaved by the cytoplasmic Dicer ribonuclease to generate the mature miRNA and antisense miRNA star (miRNA*) products. The mature miRNA is incorporated into a RNA-induced silencing complex (RISC), which recognizes target mRNAs through imperfect base pairing with the miRNA and most commonly results in translational inhibition or destabilization of the target mRNA. The RefSeq represents the predicted microRNA stem-loop. [provided by RefSeq, Sep 2009] (NCBI Entrez Gene Database, 100302179)
Link: http://www.targetscan.org/cgi-bin/targetscan/vert_70/targetscan.cgi?mirg=hsa-miR-1270
